Transcription factor: HAP2 (transcription activator HAP2)
Species: Saccharomyces cerevisiae
Database: TFLink, small-scale evidence

Targets (36):
- ACO1 (aconitate hydratase ACO1): array technology/partial DNA sequence identification by hybridization,western blot [Yeastract]; PMID 20385592, 24170807, 15692048
- ASN1 (asparagine synthase (glutamine-hydrolyzing) 1): chromatin immunoprecipitation array,tag visualisation by enzyme assay [Yeastract]; PMID 15343339, 8951815, 24170807
- CAT8 (DNA-binding transcription factor CAT8): tag visualisation by enzyme assay [Yeastract]; PMID 8710504, 24170807
- CIT1 (citrate (Si)-synthase CIT1): northern blot,tag visualisation by enzyme assay [Yeastract]; PMID 10490611, 19720830, 7984086, 24170807
- COQ5 (2-hexaprenyl-6-methoxy-1,4-benzoquinone methyltransferase): northern blot,tag visualisation by enzyme assay [Yeastract]; PMID 12393187, 24170807
- COX5A (cytochrome c oxidase subunit Va): array technology/partial DNA sequence identification by hybridization,chromatin immunoprecipitation array,tag visualisation by enzyme assay [Yeastract]; PMID 2847035, 12399584, 20385592, 24170807
- COX6 (cytochrome c oxidase subunit VI): chromatin immunoprecipitation array,northern blot,tag visualisation by enzyme assay [Yeastract]; PMID 12399584, 2540169, 15343339, 1314953, 19720830, 24170807 and 1 more
- CYB2 (L-lactate dehydrogenase (cytochrome)): tag visualisation by enzyme assay [Yeastract]; PMID 10972830, 24170807
- CYC1 (cytochrome c isoform 1): array technology/partial DNA sequence identification by hybridization,electrophoretic mobility shift assay,northern blot,tag visualisation by enzyme assay,tag visualisation by luciferase assay,ultraviolet (uv) footprinting [Yeastract]; PMID 8195189, 1310523, 2826015, 20385592, 18239271, 10972830 and 3 more
- CYT1 (ubiquinol--cytochrome-c reductase catalytic subunit CYT1): chromatin immunoprecipitation array,tag visualisation by enzyme assay [Yeastract]; PMID 12399584, 1316998, 24170807
- DLD1 (D-lactate dehydrogenase): tag visualisation by enzyme assay [Yeastract]; PMID 10628845, 24170807
- ERG9 (bifunctional farnesyl-diphosphate farnesyltransferase/squalene synthase): tag visualisation by enzyme assay [Yeastract]; PMID 10209263, 24170807
- GDH1 (glutamate dehydrogenase (NADP(+)) GDH1): chromatin immunoprecipitation array,tag visualisation by enzyme assay [Yeastract]; PMID 12054566, 15343339, 8606156, 24170807
- GDH3 (glutamate dehydrogenase (NADP(+)) GDH3): tag visualisation by enzyme assay [Yeastract]; PMID 15948967, 24170807
- GUT2 (glycerol-3-phosphate dehydrogenase): northern blot [Yeastract]; PMID 11142398, 24170807
- HAP4 (transcription factor HAP4): quantitative reverse transcription pcr [Yeastract]; PMID 28830930, 24170807
- HEM1 (5-aminolevulinate synthase): array technology/partial DNA sequence identification by hybridization,tag visualisation by enzyme assay [Yeastract]; PMID 24170807, 3321068, 20385592, 1508149
- HEM3 (hydroxymethylbilane synthase): array technology/partial DNA sequence identification by hybridization,tag visualisation by enzyme assay [Yeastract]; PMID 24170807, 20385592, 1508149
- HMG1 (hydroxymethylglutaryl-CoA reductase (NADPH) HMG1): tag visualisation by enzyme assay [Yeastract]; PMID 2685574, 24170807
- JEN1 (monocarboxylate/H+ symporter): tag visualisation by enzyme assay [Yeastract]; PMID 11810259, 24170807
- KGD1 (alpha-ketoglutarate dehydrogenase KGD1): tag visualisation by enzyme assay [Yeastract]; PMID 24170807, 2503710
- KGD2 (dihydrolipoyl transsuccinylase): tag visualisation by enzyme assay [Yeastract]; PMID 24170807, 2115121
- PET9 (ADP/ATP carrier protein PET9): tag visualisation by enzyme assay [Yeastract]; PMID 7758459, 24170807
- PTP1 (tyrosine protein phosphatase PTP1): northern blot,tag visualisation by enzyme assay [Yeastract]; PMID 7900416, 24170807
- QCR2 (ubiquinol--cytochrome-c reductase subunit 2): chromatin immunoprecipitation array,tag visualisation by enzyme assay [Yeastract]; PMID 12399584, 2167771, 24170807
- RPM2 (ribonuclease P): array technology/partial DNA sequence identification by hybridization,chromatin immunoprecipitation array,northern blot,tag visualisation by enzyme assay [Yeastract]; PMID 12399584, 20385592, 7900416, 24170807
- SDH1 (succinate dehydrogenase flavoprotein subunit SDH1): northern blot,tag visualisation by enzyme assay [Yeastract]; PMID 8195189, 7900416, 24170807
- SDH2 (succinate dehydrogenase iron-sulfur protein subunit SDH2): northern blot [Yeastract]; PMID 19720830, 24170807
- SDH3 (succinate dehydrogenase cytochrome b subunit SDH3): array technology/partial DNA sequence identification by hybridization,northern blot,tag visualisation by enzyme assay [Yeastract]; PMID 8195189, 20385592, 24170807
- SDH4 (succinate dehydrogenase membrane anchor subunit SDH4): array technology/partial DNA sequence identification by hybridization,northern blot [Yeastract]; PMID 8195189, 20385592, 24170807
- SDL1 (pseudo): northern blot,tag visualisation by enzyme assay [Yeastract]; PMID 8195189, 7900416, 24170807
- SOD2 (superoxide dismutase SOD2): tag visualisation by enzyme assay [Yeastract]; PMID 9044264, 9108135, 24170807
- SOR1 (L-iditol 2-dehydrogenase SOR1): northern blot,tag visualisation by enzyme assay [Yeastract]; PMID 8195189, 7900416, 24170807
- TSA2 (thioredoxin peroxidase TSA2): array technology/partial DNA sequence identification by hybridization,reverse transcription pcr [Yeastract]; PMID 20385592, 12614847, 24170807
- UBI4 (ubiquitin): tag visualisation by enzyme assay [Yeastract]; PMID 9037103, 24170807
- YHB1 (flavohemoglobin): array technology/partial DNA sequence identification by hybridization,chromatin immunoprecipitation array,northern blot [Yeastract]; PMID 7896850, 12399584, 15343339, 20385592, 24170807
